# abnormal DNA methylation

Organism: Mus musculus
Source: Mouse Genome Informatics, Mammalian Phenotype annotations of single-gene genotypes

any anomaly in the covalent transfer of a methyl group to either N-6 of adenine or C-5 or N-4 of cytosine of DNA

Genes whose perturbation gives this phenotype (42):
- Setd3 (SET domain containing 3): Setd3<tm1.1(NCOM)Mfgc>/Setd3<tm1.1(NCOM)Mfgc> PMID:30626964
- Setd1a (SET domain containing 1A): Setd1a<tm1Afst>/Setd1a<tm1Afst> PMID:24550110
- Tsix (X (inactive)-specific transcript, opposite strand): Tsix/Xist<tm3Sado>/Tsix<+> PMID:18057104
- Pnldc1 (poly(A)-specific ribonuclease (PARN)-like domain containing 1): Pnldc1<em1Nkn>/Pnldc1<em1Nkn> PMID:29444933; Pnldc1<em2Nkn>/Pnldc1<em2Nkn> PMID:29444933
- Tdrkh (tudor and KH domain containing protein): Tdrkh<tm1.2Hfl>/Tdrkh<tm1.2Hfl> PMID:23714778
- Pramel15 (PRAME like 15): Pramel15<em1Bzhu>/Pramel15<em1Bzhu> PMID:39181896; Pramel15<em2Bzhu>/Pramel15<em2Bzhu> PMID:39181896
- Hmces (5-hydroxymethylcytosine (hmC) binding, ES cell specific): Hmces<em1Dfel>/Hmces<em1Dfel> PMID:29020633; Hmces<em2Dfel>/Hmces<em2Dfel> PMID:29020633
- Mis18a (MIS18 kinetochore protein A): Mis18a<tm1.2Kiik>/Mis18a<tm1.2Kiik> PMID:22516971
- Mbd4 (methyl-CpG binding domain protein 4): Mbd4<tm1Wed>/Mbd4<tm1Wed> PMID:21765423
- Zfp296 (zinc finger protein 296): Zfp296<tm1Miya>/Zfp296<tm1Miya> PMID:28963472
- Dhfr (dihydrofolate reductase): Dhfr<orana>/Dhfr<orana> PMID:26830229
- Zfp42 (zinc finger protein 42): Zfp42<Gt(XB238)Byg>/Zfp42<Gt(XB238)Byg> PMID:21233130
- Mettl9 (methyltransferase like 9): Mettl9<em1Yshk>/Mettl9<em1Yshk> PMID:33563959
- Uhrf2 (ubiquitin-like, containing PHD and RING finger domains 2): Uhrf2<em1Yoz>/Uhrf2<em1Yoz> PMID:28115522
- Dnmt3b (DNA methyltransferase 3B): Dnmt3b<tm1.1Ics>/Dnmt3b<tm2.1Ics> PMID:20439742
- Tdg (thymine DNA glycosylase): Tdg<tm1.1Abc>/Tdg<tm1.1Abc> PMID:21722948; Tdg<tm2.1Abc>/Tdg<tm2.1Abc> PMID:21722948
- Zdbf2 (zinc finger, DBF-type containing 2): Zdbf2<em1Dhbh>/Zdbf2<+> PMID:27841881
- Gcm2 (glial cells missing homolog 2): Gcm2<tm1Hoso>/Gcm2<tm1Hoso> PMID:21765423
- Xist (inactive X specific transcripts): Tsix/Xist<tm3Sado>/Xist<+> PMID:18057104
- Gnas (GNAS complex locus): Gnas/Nespas<tm2.1Jop>/Gnas<+> PMID:21455290; Gnas/Nespas<tm1.1Jop>/Gnas<+> PMID:21455290
- Mettl14 (methyltransferase 14, N6-adenosine-methyltransferase subunit): Mettl14<tm1.2Czhao>/Mettl14<tm1.2Czhao> PMID:29335608
- Dppa3 (developmental pluripotency-associated 3): Dppa3<tm1(rtTA)Nkn>/Dppa3<tm1(rtTA)Nkn> PMID:17143267
- Rnf4 (ring finger protein 4): Rnf4<Gt(ROSABetageo)1Gel>/Rnf4<Gt(ROSABetageo)1Gel> PMID:20696907
- Usp29 (ubiquitin specific peptidase 29): Usp29<tm1Jkim>/Usp29<+> PMID:27327533
- Smchd1 (SMC hinge domain containing 1): Smchd1<MommeD1>/Smchd1<+> PMID:18425126; Smchd1<MommeD1>/Smchd1<MommeD1> PMID:18425126
- H19 (H19, imprinted maternally expressed transcript): H19<tm1.1Sriv>/H19<tm1Tilg> PMID:12270940
- Sp3 (trans-acting transcription factor 3): Sp3<tm2.1Sus>/Sp3<tm2.1Sus> PMID:21085687
- Bap1 (Brca1 associated protein 1): Bap1<em1Test>/Bap1<+> PMID:24928783
- Rasgrf1 (RAS protein-specific guanine nucleotide-releasing factor 1): Rasgrf1<tm2Pds>/Rasgrf1<+> PMID:16314537
- Snrpn (small nuclear ribonucleoprotein N): Snrpn<tm5Alb>/Snrpn<+> PMID:16397868
- Mettl23 (methyltransferase like 23): Mettl23<em1Ogu>/Mettl23<em1Ogu> PMID:28930672
- Gnasas1 (GNAS antisense RNA 1): Gnasas1<tm1.1Hju>/Gnasas1<+> PMID:20427744; Gnasas1<tm2.1Jop>/Gnasas1<+> PMID:21455290; Gnasas1<tm1.1Jop>/Gnasas1<+> PMID:21455290; 1 more
- Dnmt1 (DNA methyltransferase 1): Dnmt1<tm1Jae>/Dnmt1<tm1Jae> PMID:1606615; Dnmt1<tm1Enl>/Dnmt1<tm1Enl> PMID:8898232; Dnmt1<tm2Enl>/Dnmt1<tm2Enl> PMID:8898232; 1 more
- Airn (antisense Igf2r RNA): Airn<tm2.1Dpb>/Airn<tm2.1Dpb> PMID:22396659
- Kcnq1ot1 (KCNQ1 overlapping transcript 1): Kcnq1ot1<tm1.1Ckan>/Kcnq1ot1<+> PMID:20573698
- Mdga2 (MAM domain containing glycosylphosphatidylinositol anchor 2): Mdga2<Adp>/Mdga2<+> PMID:22281501
- Uhrf1 (ubiquitin-like, containing PHD and RING finger domains, 1): Uhrf1<tm1Hko>/Uhrf1<tm1Hko> PMID:17994007
- Zbtb16 (zinc finger and BTB domain containing 16): Zbtb16<tm1Geno>/Zbtb16<tm1Geno> PMID:23727884; Zbtb16<tm2Geno>/Zbtb16<tm2Geno> PMID:23727884
- Piwil2 (piwi-like RNA-mediated gene silencing 2): Piwil2<tm1.1Doca>/Piwil2<tm1.1Doca> PMID:22020280
- Epm2a (epilepsy, progressive myoclonic epilepsy, type 2 gene alpha): Epm2a<Tg(TcraK,TcrbK)TG-BFlv>/Epm2a<+> PMID:16959610
- Kmt2b (lysine (K)-specific methyltransferase 2B): Kmt2b<tm2.1Afst>/Kmt2b<tm2.1Afst> PMID:20808952
- Stpg4 (sperm tail PG rich repeat containing 4): Stpg4<em1Ogu>/Stpg4<em1Ogu> PMID:28930672

Further genes annotated to more specific terms (12):
- Asz1 (ankyrin repeat, SAM and basic leucine zipper domain containing 1)
- Dnmt3a (DNA methyltransferase 3A)
- Dnmt3c (DNA methyltransferase 3C)
- Dnmt3l (DNA methyltransferase 3-like)
- Fanci (Fanconi anemia, complementation group I)
- Gpat2 (glycerol-3-phosphate acyltransferase 2, mitochondrial)
- Mael (maelstrom spermatogenic transposon silencer)
- Mov10l1 (Mov10 like RISC complex RNA helicase 1)
- Pld6 (phospholipase D family member 6)
- Prdm9 (PR domain containing 9)
- Spocd1 (SPOC domain containing 1)
- Tdrd9 (tudor domain containing 9)

Identifier: MP:0008877
Parent terms: is a abnormal epigenetic regulation of gene expression
Child terms with annotated genes: abnormal DNA methylation during gametogenesis (12)
